Transcription factor: MYF5 (myogenic factor 5)
Species: Homo sapiens
Database: ChEA3, ARCHS4 co-expression library
Content: the 300 genes whose expression follows the factor's most closely across public RNA-seq samples

Co-expressed genes (300):
ASB5, TRIM55, LRRC17, CHRNA1, DNAJB4, ANXA2, FAM24B, RAPSN, AXL, MYF6, PDGFC, CAV1, ACTC1, MUSK, HEYL, ZNF318, CDH13, SIX1, EPS8, NPTX2, MT2A, ATP2B1, UGCG, DSEL, OR9G4,
NNMT, DDAH1, IP6K3, LAMA2, SSR3, MT1L, HOXD8, NF2, CDC42EP3, CCBE1, ZMAT3, GSTT2, ANXA5, SNAI2, CTTN, AK5, TGFBI, MSTN, MGAT2P1, CDH15, CAV3, TMEM171, CFL2, CALU, ITGA10,
CD59, ATOH8, HTRA1, FKBP9, ANKRD28, ADAMTS6, SUGCT, SGCA, RFTN1, ITGBL1, DCBLD2, TFPI, COLGALT1, OSBPL6, ANTXR1, PALLD, MPP4, ADAMTSL1, VAMP5, STARD13, ANKRD1, CYCSP10, NEXN, FAM111A, TBX15,
CDK15, BIRC5, RBMS3, RPL9P16, LGALS1, IFNE, CNOT9, COPS7A, MT1E, ANKRD40, USP22, SLC38A2, NBPF14, PLCB4, P4HA2, FHL2, FAM114A1, ARSJ, SNAPC1, HSPB3, NOG, SAR1A, ARHGEF28, EIF2S1, COL25A1,
FOXC2, LMO7, FGF5, CAPZA1, DES, GLIS1, SIX2, TRIM59, BLOC1S3, CDK4, ADAMTS5, CHRNB1, RPL23AP80, NT5E, TMEM233, S100A6, RAP1GDS1, FRMD6, ADAM9, VEGFC, DIAPH3, SEC22B, RUNX2, PTPRQ, S100A16,
PTCHD4, ENPP1, OPN1SW, TWIST1, SLC66A1LP, SERPINE1, GPX8, ADAM19, HSPB2, SRPX2, SIM2, CD63, CAV2, TUBB6, LTBP2, SUSD5, TXLNA, DDR2, EPG5, SGCD, CLIC4, RHOC, BLID, ASAP2, SCN5A,
SLC39A9, BNC2, CD109, KLHL41, PDCD1LG2, FBN1, GLIPR1, SPC24, COPS8, EDA2R, BCAR3, CCND1, PITX2, DLG1, CRIM1, GBE1, KLHL30, FRMD8, ECM1, HOXC11, PGBD1, OR4K3, ATL3, ARHGAP18, ID3,
RBMS1, NTM, FADS3, HAS2, P2RX6, ULBP1, CXCL1, EVC, OR2BH1P, RNF217, AKIRIN1P1, ATP10D, JAM3, CORO1C, FN1, MYL12A, SPMIP11, NAP1L4P2, OLFML3, CASP2, EIF1AD, LEPROT, TAX1BP3, ITGB1P1, PRR16,
POPDC3, LSM12, THSD1, BUB3, TNS3, B3GALT2, STC2, ARF6, SYNPO2, PLIN3, SEPTIN11, EI24P1, MRPS36P3, RRAS2, CPED1, IAH1, TPI1, DERA, RBM24, ANKRD10, NBPF20, TCF19, RAP2B, IGKV2D-18, FEZ2,
S100A13, TOR1AIP2, OSTC, SKA1, SMIM3, PPFIBP1, CEP112, KCNJ6, CMKLR2, MAMDC2, ARPC4, SPATS2L, SGCB, PDLIM3, LOXL1, DNAJC3, C1GALT1, HYCC1, LCE3A, LRRC8A, NUDT19, PRUNE2, LSM1P1, ARHGAP24, MAPK1IP1L,
NBPF10, S100A11, DUSP13B, NES, TRAM2, NDUFA8, BCL10, MIOS, ITPRIPL2, WNT5A, NUDT19P5, DDB2, HIF1A, MYBPH, TMTC1, PTGFRN, LMO7DN, COL5A2, DUSP10, EGFLAM, ZFX, ITGB1, RAET1K, DOK7, MYL6,
DYNLT1, NAV2, RPSAP52, CCDC102B, LDHA, LARP4B, ARHGAP22, GTF2F2, ABI3BP, SEC14L1P1, PTPN21, RWDD2B, GPR176, ZWINT, SRPRB, THRAP3, TBX18, LMO3, MELK, TEAD1, BMAL2, ACAT1, LINC02572, EIF3I, FTSJ1
